C-C chemokine binding
Danio rerio, Gene Ontology annotations

Binding to a C-C chemokine; C-C chemokines do not have an amino acid between the first two cysteines of the characteristic four-cysteine motif.

Identifier: GO:0019957
Parent terms: is a chemokine binding
Aspect: molecular function
Evidence codes: IBA biological aspect of ancestor

Genes annotated directly: enables, IBA (22):
- ackr3a (atypical chemokine receptor 3a)
- ackr4a (atypical chemokine receptor 4a)
- ackr4b (atypical chemokine receptor 4b)
- ccr12a (chemokine (C-C motif) receptor 12a)
- ccr12b.2 (chemokine (C-C motif) receptor 12b, tandem duplicate 2)
- ccr2 (C-C motif chemokine receptor 2)
- ccr6a (C-C motif chemokine receptor 6a)
- ccr6b (C-C motif chemokine receptor 6b)
- ccr9a (C-C motif chemokine receptor 9a)
- ccr9b (C-C motif chemokine receptor 9b)
- cxcr2 (C-X-C motif chemokine receptor 2)
- cxcr3.1 (C-X-C motif chemokine receptor 3, tandem duplicate 1)
- cxcr3.2 (C-X-C motif chemokine receptor 3, tandem duplicate 2)
- cxcr3.3 (chemokine (C-X-C motif) receptor 3, tandem duplicate 3)
- rxfp3.2a (relaxin family peptide receptor 3.2a)
- rxfp3.3a1 (relaxin family peptide receptor 3.3a1)
- rxfp3.3a2 (relaxin family peptide receptor 3.3a2)
- rxfp3.3a3 (relaxin family peptide receptor 3.3a3)
- si:cabz01093077.1 (si:cabz01093077.1)
- si:ch211-207g17.3 (si:ch211-207g17.3)
- xcr1a.1 (chemokine (C motif) receptor 1a, duplicate 1)
- xcr1b.3 (chemokine (C motif) receptor 1b, duplicate 3)
